Compound: THEOPHYLLINE SODIUM GLYCINATE
Species: Homo sapiens
Database: DGIdb

Targets (10):
- ADORA1 (adenosine A1 receptor): inhibitor; ChEMBL
- ADORA2A (adenosine A2a receptor): inhibitor; ChEMBL
- ADORA2B (adenosine A2b receptor): inhibitor; ChEMBL
- ADORA3 (adenosine A3 receptor): inhibitor; ChEMBL
- PDE3A (phosphodiesterase 3A): inhibitor; ChEMBL
- PDE3B (phosphodiesterase 3B): inhibitor; ChEMBL
- PDE4A (phosphodiesterase 4A): inhibitor; ChEMBL
- PDE4B (phosphodiesterase 4B): inhibitor; ChEMBL
- PDE4C (phosphodiesterase 4C): inhibitor; ChEMBL
- PDE4D (phosphodiesterase 4D): inhibitor; ChEMBL
